OVOL3 (ovo like zinc finger 3)
Homo sapiens, ChEA3 tissue library, upper GI

Content: genes co-expressed with the factor in samples of this tissue

Co-expressed genes (300):
LLNLR-304A6.2 DUX4L27 RPL9P29 HSFX1 RP11-154P18.2 RP11-216L13.17 WNT3A MTSS2 AC005077.14 PCNPP1 CDK2AP2P2 ALDOA S100A3 PLEKHF1 FBXW11P1 MED28P1 PADI3 FAM53A RP11-493L12.6 RP11-599J14.2 AC090945.1 ESPL1 LAMA5 RP11-927P21.4 CAPN1
MROH6 PPAN-P2RY11 CYCSP10 KRT33A FKBP8 HTR6 RP11-262H14.5 ARID3C RP11-5P18.10 RP11-335F8.2 HMGA1P8 INHA HOXD12 PHKG1P2 ANKRD63 CTD-2587H24.4 IGFL1P1 WNT8B GPR45 OR9K1P CYCSP39 KRT74 CTC-308K20.3 CCDC71 EVPLL
TSSK5P BNIP3P11 TTLL12 TKT MT4 ARHGEF4 MMP14 SACK1H RP1-273G13.2 USP17L4 CIAO2AP2 FAM201B RP11-666O2.5 RP11-529F4.1 INHBC TPD52L2 NACC1 GTF2IP5 RP11-84C10.1 RP11-216L13.21 SCRIB RP11-121C6.4 TIGD3 GDI2P1 OR8R1P
PRR25 ARF3 MINK1 FAM90A25P RP11-434D2.10 RP11-677M14.5 RP11-676M6.1 EIF4G1 NAP1L4P2 TP53TG5 NUTM2F FASN IMPDH1P6 G6PD UGT1A3 PPDPF TBC1D2 RP11-274B21.4 JUP CTD-2318O12.1 KRT18P28 RHOD AC018641.7 C1QL4 GEMIN8P4
PRR23D1 ANXA8 TEKTIP1 KLRG2 RP11-434D2.11 ABHD16B AC006987.6 KCNH4 GAPDHP22 ENO1 APH1A RPS6KA4 PKDREJ UCN2 DUSP5P1 TAS2R2 DUOXA1 IRX4 GAPDH PKM HCG4P3 AC126544.4 PRR23D2 RANGAP1 AC024937.6
PKP3 KLK4 GNAS ZNF385A NECTIN1 TSSK6 NIBAN2 RP5-961K14.1 RP11-514P8.6 HMX1 PLEKHN1 RAPGEFL1 KRT8P14 ALX4 ABHD17AP4 KLK14 COL17A1 GBX1 AHCY CDH3 ACTN4 GPC1 ARHGAP23 GNA15 TEX13B
PRPF19 ALG1L6P EVPL RP3-525L6.2 EEF1A2 SSTR5 LGALS7B DEFB126 PACSIN3 MYBL2 KLK8 CDRT15P14 EIF4H CTRB2 VAX2 RAVER1 ANKRD52 COL7A1 SH3GL1 SLC1A5 KRT43P ANAPC2 AIF1L LHX3 KLK6
SFN RP1-4G17.5 GTF3C1 ATP6V0CP1 RP11-57B24.1 CENPB RP11-571M6.15 OR7C2 VN1R20P SULF2 CALML5 GOT2 RP11-110I1.5 SLC25A5P5 HOXC13 TGFB1 BUB3P1 SEPHS1P6 WNT7B AC087651.1 CYP2F2P CHMP4B MCM7 LAD1 IRAK1
RP11-989E6.13 PDIA3 HOXD13 RP11-500M8.7 C15orf62 ZNF402P ZNF768 RP4-730K3.3 BTBD16 PRELID1P4 SCD CRYBB2 EGFR IGLV5-52 KRT8P32 EIF5A AC011290.5 RP11-146E13.5 SHMT1 CTSZ GJA3 KRTAP5-9 UGT1A2P SPTBN2 RP11-666O2.4
HOXD11 RPL7AP57 KRT16P6 ISY1-RAB43 XRCC6 MICALL1 RCC2 ANXA2P1 CTD-2135J3.4 RP11-564C24.1 SLC6A10P KRT16P4 LMNA GAPDHP15 RP4-738P11.4 RP11-831F12.3 RP11-34P13.16 PKP1 CYSRT1 PRRC2B ZNF280A LAPTM4BP2 PGAM1P11 LAMP1 ST13P12
AC010492.2 TMED10P2 YWHAG RP11-486B10.4 SBNO2 CELSR2 LYNX1 RP11-81M19.3 MFN2 HOXC10 KRT18P45 GNB2 KCNJ5-AS1 MSN RPN2 PSPHP1 RP11-989E6.11 NEK2P4 ERP29P1 ILRUN HDGF SREBF1 RP13-254B10.1 AP003385.2 RANP1
RP5-850E9.3 CDC42P3 YBX1 NKX1-2 TRIM29 PAX7 HMGA1 CCT5 ADGRG1 TAS2R38 SHMT2 RAD1P2 ZBTB7B MLLT10P1 MYOF NUP188 CARM1 C11orf42 EIF3C SUMF2 RXRA RP11-423F24.3 PSMD2 SLC9A3P2 GNG13
